# negative chemotaxis

Organism: Canis lupus familiaris
Source: Gene Ontology annotations
Aspect: biological process
Evidence codes: IBA biological aspect of ancestor; IEA electronic annotation

The directed movement of a motile cell or organism towards a lower concentration of a chemical.

Genes annotated directly (1):
- IGFALS (insulin like growth factor binding protein acid labile subunit): involved in, IBA

Genes annotated directly: involved in, IBA; IEA (13):
SEMA3A SEMA3B SEMA3C SEMA3D SEMA3E SEMA3F SEMA3G SEMA4A SEMA4B SEMA4C SEMA7A SLIT1 SLIT3

Genes annotated directly: involved in, IEA (19):
SEMA5A, PLXNA3, NRG1, FLRT3, SEMA4F, SEMA4G, SEMA6A, ITGAV, SEMA5B, APOA1, EPHA7, NRG3, SEMA6C, SEMA6D, SEMA6B, SEMA4D, PLXNA4, FLRT2, SLIT2

Further genes annotated to more specific terms (2):
- NTN1 (netrin 1)
- WNT5A (Wnt family member 5A)

Identifier: GO:0050919
Synonyms: chemoaversion; chemorepulsion
Parent terms: is a chemotaxis
Child terms with annotated genes: chemorepulsion of axon (2)
